# REACTOME_INFLUENZA_VIRAL_RNA_TRANSCRIPTION_AND_REPLICATION

Organism: Homo sapiens
Source: MSigDB 2026.2.Hs, Reactome pathways

Influenza Viral RNA Transcription and Replication

Members (137):
- AAAS (aladin WD repeat nucleoporin)
- DNAJC3 (DnaJ heat shock protein family (Hsp40) member C3)
- FAU (FAU ubiquitin like and ribosomal protein S30 fusion)
- GRSF1 (G-rich RNA sequence binding factor 1)
- GTF2F1 (general transcription factor IIF subunit 1)
- GTF2F2 (general transcription factor IIF subunit 2)
- HSP90AA1 (heat shock protein 90 alpha family class A member 1)
- IPO5 (importin 5)
- NDC1 (NDC1 transmembrane nucleoporin)
- NUP107 (nucleoporin 107)
- NUP133 (nucleoporin 133)
- NUP153 (nucleoporin 153)
- NUP155 (nucleoporin 155)
- NUP160 (nucleoporin 160)
- NUP188 (nucleoporin 188)
- NUP205 (nucleoporin 205)
- NUP210 (nucleoporin 210)
- NUP214 (nucleoporin 214)
- NUP35 (nucleoporin 35)
- NUP37 (nucleoporin 37)
- NUP42 (nucleoporin 42)
- NUP43 (nucleoporin 43)
- NUP50 (nucleoporin 50)
- NUP54 (nucleoporin 54)
- NUP58 (nucleoporin 58)
- NUP62 (nucleoporin 62)
- NUP85 (nucleoporin 85)
- NUP88 (nucleoporin 88)
- NUP93 (nucleoporin 93)
- NUP98 (nucleoporin 98 and 96 precursor)
- PARP1 (poly(ADP-ribose) polymerase 1)
- POLR2A (RNA polymerase II subunit A)
- POLR2B (RNA polymerase II subunit B)
- POLR2C (RNA polymerase II subunit C)
- POLR2D (RNA polymerase II subunit D)
- POLR2E (RNA polymerase II, I and III subunit E)
- POLR2F (RNA polymerase II, I and III subunit F)
- POLR2G (RNA polymerase II subunit G)
- POLR2H (RNA polymerase II, I and III subunit H)
- POLR2I (RNA polymerase II subunit I)
- POLR2J (RNA polymerase II subunit J)
- POLR2K (RNA polymerase II, I and III subunit K)
- POLR2L (RNA polymerase II, I and III subunit L)
- POM121 (POM121 transmembrane nucleoporin)
- POM121C (POM121 transmembrane nucleoporin C)
- RAE1 (ribonucleic acid export 1)
- RANBP2 (RAN binding protein 2)
- RPL10 (ribosomal protein L10)
- RPL10A (ribosomal protein L10a)
- RPL10L (ribosomal protein L10 like)
- RPL11 (ribosomal protein L11)
- RPL12 (ribosomal protein L12)
- RPL13 (ribosomal protein L13)
- RPL13A (ribosomal protein L13a)
- RPL14 (ribosomal protein L14)
- RPL15 (ribosomal protein L15)
- RPL17 (ribosomal protein L17)
- RPL18 (ribosomal protein L18)
- RPL18A (ribosomal protein L18a)
- RPL19 (ribosomal protein L19)
- RPL21 (ribosomal protein L21)
- RPL22 (ribosomal protein L22)
- RPL22L1 (ribosomal protein L22 like 1)
- RPL23 (ribosomal protein L23)
- RPL23A (ribosomal protein L23a)
- RPL24 (ribosomal protein L24)
- RPL26 (ribosomal protein L26)
- RPL26L1 (ribosomal protein L26 like 1)
- RPL27 (ribosomal protein L27)
- RPL27A (ribosomal protein L27a)
- RPL28 (ribosomal protein L28)
- RPL29 (ribosomal protein L29)
- RPL3 (ribosomal protein L3)
- RPL30 (ribosomal protein L30)
- RPL31 (ribosomal protein L31)
- RPL32 (ribosomal protein L32)
- RPL34 (ribosomal protein L34)
- RPL35 (ribosomal protein L35)
- RPL35A (ribosomal protein L35a)
- RPL36 (ribosomal protein L36)
- RPL36A (ribosomal protein L36a)
- RPL36AL (ribosomal protein L36a like)
- RPL37 (ribosomal protein L37)
- RPL37A (ribosomal protein L37a)
- RPL38 (ribosomal protein L38)
- RPL39 (ribosomal protein L39)
- RPL39L (ribosomal protein L39 like)
- RPL3L (ribosomal protein L3 like)
- RPL4 (ribosomal protein L4)
- RPL41 (ribosomal protein L41)
- RPL5 (ribosomal protein L5)
- RPL6 (ribosomal protein L6)
- RPL7 (ribosomal protein L7)
- RPL7A (ribosomal protein L7a)
- RPL8 (ribosomal protein L8)
- RPL9 (ribosomal protein L9)
- RPLP0 (ribosomal protein lateral stalk subunit P0)
- RPLP1 (ribosomal protein lateral stalk subunit P1)
- RPLP2 (ribosomal protein lateral stalk subunit P2)
- RPS10 (ribosomal protein S10)
- RPS11 (ribosomal protein S11)
- RPS12 (ribosomal protein S12)
- RPS13 (ribosomal protein S13)
- RPS14 (ribosomal protein S14)
- RPS15 (ribosomal protein S15)
- RPS15A (ribosomal protein S15a)
- RPS16 (ribosomal protein S16)
- RPS17 (ribosomal protein S17)
- RPS18 (ribosomal protein S18)
- RPS19 (ribosomal protein S19)
- RPS2 (ribosomal protein S2)
- RPS20 (ribosomal protein S20)
- RPS21 (ribosomal protein S21)
- RPS23 (ribosomal protein S23)
- RPS24 (ribosomal protein S24)
- RPS25 (ribosomal protein S25)
- RPS26 (ribosomal protein S26)
- RPS27 (ribosomal protein S27)
- RPS27A (ribosomal protein S27a)
- RPS27L (ribosomal protein S27 like)
- RPS28 (ribosomal protein S28)
- RPS29 (ribosomal protein S29)
- RPS3 (ribosomal protein S3)
- RPS3A (ribosomal protein S3A)
- RPS4X (ribosomal protein S4 X-linked)
- RPS4Y1 (ribosomal protein S4 Y-linked 1)
- RPS4Y2 (ribosomal protein S4 Y-linked 2)
- RPS5 (ribosomal protein S5)
- RPS6 (ribosomal protein S6)
- RPS7 (ribosomal protein S7)
- RPS8 (ribosomal protein S8)
- RPS9 (ribosomal protein S9)
- RPSA (ribosomal protein SA)
- SEC13 (SEC13 homolog, nuclear pore and COPII component)
- SEH1L (SEH1 like nucleoporin)
- TPR (translocated promoter region, nuclear basket protein)
- UBA52 (ubiquitin A-52 residue ribosomal protein fusion product 1)

Exact source: R-HSA-168273
